B cell homeostatic proliferation (GO:0002358)
Mus musculus, miEAA, GO Annotations indirect mature

microRNAs (3):
mmu-miR-23a-3p, mmu-miR-27a-3p, mmu-miR-467a-5p
